Transcription factor: ZNF573 (zinc finger protein 573)
Species: Homo sapiens
Database: ChEA3 tissue library, innate immunity
Content: genes co-expressed with the factor in samples of this tissue

Co-expressed genes (300):
CTD-2562G15.2, RP11-708L7.9, CBLL2, RP11-624D20.1, RP11-349G13.3, IGLV1-44, RP11-641C17.3, RP11-116B19.2, OSTCP8, GTSF1L, NDUFA5P11, RP11-536P16.5, MRPS18BP2, RP11-180P8.5, OR7E102P, ELMO2P1, RP11-639F1.3, RP11-239C9.1, MAGEA8, RPL34P22, COX6CP17, RP11-1006G14.3, SNRPGP5, AC069063.2, RP11-763B22.11,
RP11-417N10.3, RP11-392O18.2, BDP1P, RBPJP6, AC008427.2, RP11-248J23.7, RP11-479O9.3, RP11-298C3.2, RP1-300I2.2, TMEM225, RP11-401E9.3, MRPL49P1, AC009237.8, TUFMP1, AC092610.12, HMGN2P31, RP11-758G22.2, RP11-1275J23.3, LL0XNC01-221F2.2, RPS3AP33, RP11-54F2.1, LINGO4, TDRD15, RP11-359H3.1, BPIFC,
KRT8P15, ZNF123P, RP11-152C15.1, ZNF80, CFAP57, PPIAP16, ODCP, AC006539.2, RP11-137N23.1, AC069513.1, MRAP, HNRNPA1P55, ATP5PDP4, TRAJ60, EIF4EP1, RP11-130L8.3, RP3-348I23.3, GRK6P1, TLCD4-RWDD3, RP11-809N8.5, RP11-55J15.2, OSTCP1, RP11-665C16.1, RP11-83M16.3, RP11-435F17.3,
IQCH, RNF207, AP1B1P1, RPS13P2, TUBA3D, RP5-1099D15.1, RFTN1P1, HNRNPA1P33, RP11-48B14.1, AC213203.1, NPM1P21, ELOA3DP, ZNF19, AC016753.1, RP11-490K7.1, RP11-65E22.2, RP11-548K12.6, RP11-708L7.7, NRN1L, GAPDHP25, RP11-209A2.1, RPL3P9, RASGEF1C, RP4-809F4.1, RPS4XP8,
RP11-848P1.9, RP11-219G10.1, EEFSEC, TFF2, KLKP1, WRAP53, ZNF681, RP11-267J23.4, PASK, SIRT5, RP11-40A7.2, AC009022.1, RPSAP45, RPL5P4, RP11-638I2.10, MCM5, C12orf43, KRT19P2, RP5-867C24.1, APOH, NAP1L4P1, HNRNPA1P15, RPL13P2, L1TD1, ACTR3C,
RP11-236F9.2, ZNF226, ZNF879, L3HYPDH, CENPS-CORT, ADGRF3, ZNF808, NBPF13P, ABRA, RP11-208G20.2, RPL10P5, RP11-474D14.2, EARS2, WDR55, HNRNPCP3, ZNF860, RP11-114H23.3, RSU1P2, RPS18P12, RP3-467N11.2, ZBTB14, SLC30A8, RP11-506B6.7, P2RY8, TRAF2,
ZNF750, SSX3, UBA52P7, ANKRD52, G6PC2, RPL12P8, MYL10, RP11-701H24.9, PRKAG3, IGHV4-39, IGHV4-61, TTC41P, DLAT, TBCCD1, WNT4, AC005176.2, RP11-745A24.2, TYRO3P, ACADM, RSPO1, TCTN1, RP11-317N8.4, AC005300.5, RPS3AP47, ARHGEF19,
TERF1, BX004987.1, RP11-177B4.1, CCDC196, RP11-745A24.1, ZNF44, GTF2IP11, RP11-606M12.1, DLL3, DUSP12, PLN, SCFD1, PHB1P19, DPY19L1P1, CRIPTO3, TRMT1L, BLOC1S5, HOXA6, RPL30P11, TBCK, PLCXD2, TP53AIP1, MAK, CC2D2B, NBEAP1,
CIMIP5, PEX13, IGLC2, OR51E2, TAMM41, POLR1E, CRB3, H3P16, FMO1, VMAC, IGHJ3, RBPMS, DNAAF6, TNPO3, BEST3, ZSCAN2, GLB1L3, MECR, AMER1, TRIM46, ZIM3, C4orf17, RP11-36C20.1, RP4-778K6.1, MISP,
SULT2B1, CNGB1, RP11-1012A1.4, DELEC1, ITFG2, ZNF257, PRAP1, KRT10-AS1, RP11-124D2.7, RPL13AP6, RP11-460N20.4, SLC35F4, ZG16, KLC3, PATE4, FBXO2, TBC1D27P, SNCB, KRTAP9-6, TAF2, GLYAT, PCDHGA5, BCAS3, CROCCP3, MORC1,
MTX1LP, PUS7L, NPM1P6, HNRNPMP1, ZNF816, MYNN, FGD5P1, RP11-526D8.11, AC074019.2, APELA, RP11-266L9.1, RP11-526D8.7, GTF2IRD2P1, RPS4XP2, APOBEC3C, FANCF, TRPT1, COX15, ZNF287, MTERF4, DOLPP1, RP1-40G4P.1, COQ7, BAG2, ZNF552,
MED21, POU5F1, ACP1, KPNA6, MAP3K15, PCDHGA9, PMP2, SETP14, ZNF253, HDHD2, GRAMD1C, GPR135, RPL7P6, TEX13C, RP5-864K19.6, TFB1M, ARL17B, GUSBP1, SAMD15, RP11-621K7.1, HSPBAP1, SNTG1, ZNF69, CCN6, VIL1
